Life stage: 506 min post first-cleavage Ce
Species: Caenorhabditis elegans
Database: WormBase development annotations
Description: The time period encompassing the 506th minute post first cleavage at 20 Centigrade with respect to Sulston's lineage tree.
Identifier: WBls:0000617
Parent terms: is a occurrent; is a C. elegans life stage occurring during 2-fold embryo; part of 2-fold embryo Ce

Genes expressed at this stage: WBPaper00040986 (56):
- alr-1 (Homeobox ARX homolog alr-1)
- ama-1 (DNA-directed RNA polymerase II subunit RPB1)
- attf-4 (AT hook-containing protein attf-4)
- C25D7.10 (TPT domain-containing protein)
- C50F7.5 (Basic proline-rich protein)
- cdc-5L (Cell division cycle 5-like protein)
- ceh-16 (Homeobox protein engrailed-like ceh-16)
- ceh-21 (Homeobox protein ceh-21)
- ceh-41 (Homeobox domain-containing protein)
- ceh-43 (Homeobox domain-containing protein;Homeobox protein ceh-43)
- ceh-6 (Homeobox protein ceh-6)
- cep-1 (Transcription factor cep-1)
- cnd-1 (Neurogenic differentiation factor 1)
- dhhc-10 (Palmitoyltransferase)
- die-1 (C2H2-type domain-containing protein)
- dsl-1 (Delta-like protein dsl-1)
- egl-27 (Egg-laying defective protein 27;GATA-type domain-containing protein)
- egl-5 (Homeobox protein egl-5)
- elt-1 (GATA-type domain-containing protein;Transcription factor elt-1)
- elt-6 (Transcription factor elt-6)
- eor-1 (C2H2-type domain-containing protein;Zinc finger protein)
- F21D5.9 (C2H2-type domain-containing protein)
- fkh-4 (Forkhead box protein fkh-4)
- gadr-1 (pseudo)
- ges-1 (Gut esterase 1)
- glp-1 (glp-1/Notch intracellular domain)
- lin-26 (Transcription factor lin-26)
- lin-39 (Homeobox protein lin-39)
- lsy-27 (Zinc finger protein lsy-27)
- mab-5 (Homeobox protein mab-5)
- madf-10 (MADF domain-containing protein)
- mnm-2 (Zinc finger protein mnm-2)
- moe-3 (CCCH-type zinc finger protein moe-3)
- myrf-2 (Myelin regulatory factor homolog 2, N-terminal)
- nfyb-1 (Nuclear transcription factor Y subunit nfyb-1)
- nhr-171 (Nuclear receptor domain-containing protein)
- nhr-23 (Nuclear hormone receptor family member nhr-23)
- nhr-25 (Nuclear hormone receptor family member nhr-25)
- nhr-49 (NR LBD domain-containing protein;Nuclear hormone receptor family member nhr-49)
- nhr-68 (NR LBD domain-containing protein;Nuclear hormone receptor family member nhr-68)
- nhr-69 (Nuclear hormone receptor family member nhr-69)
- pal-1 (Homeobox protein pal-1)
- pgp-3 (Multidrug resistance protein pgp-3)
- pha-4 (Defective pharyngeal development protein 4)
- R144.3 (C2H2-type domain-containing protein)
- rad-54.L2 (Helicase ARIP4;Helicase ATP-binding domain-containing protein)
- rbm-26 (C3H1-type domain-containing protein;RRM domain-containing protein)
- saeg-2 (Suppressor of activated egl-4 protein 2)
- sdz-28 (BTB domain-containing protein)
- sup-37 (C2H2-type domain-containing protein)
- swsn-7 (ARID domain-containing protein;SWI/SNF chromatin remodeling complex subunit swsn-7)
- tbx-8 (T-box transcription factor tbx-8)
- tps-2 (Alpha,alpha-trehalose-phosphate synthase;Trehalose-6-phosphate phosphatase C-terminal domain-containing protein)
- ttx-3 (LIM/homeobox protein ttx-3)
- unc-130 (Forkhead box protein unc-130)
- zip-8 (bZIP transcription factor 8)
